# Elevated expression in Late primary spermatocytes (cell type) (part 4 of 4)

Organism: Homo sapiens
Source: Human Protein Atlas

Genes, continued:
- FBXO43: (cell type enhanced, 41.1 nCPM)
- ACTR5: (cell type enhanced, 24.3 nCPM)
- TRIM17: (group enriched, 98.4 nCPM)
- SNRPB2: (cell type enhanced, 386.2 nCPM)
- SPSB4: (cell type enhanced, 49.0 nCPM)
- CUL2: (cell type enhanced, 181.5 nCPM)
- TOMM20L: (group enriched, 129.5 nCPM)
- NAA11 (N-alpha-acetyltransferase 11, NatA catalytic subunit): (cell type enhanced, 67.6 nCPM)
- MCOLN2: (cell type enhanced, 52.6 nCPM)
- LAP3: (cell type enhanced, 202.0 nCPM)
- PLAAT5: (cell type enhanced, 361.1 nCPM)
- MROH2B: (group enriched, 35.8 nCPM)
- GALNTL5: (cell type enhanced, 213.5 nCPM)
- WDR53: (group enriched, 389.2 nCPM)
- MSH4: (cell type enhanced, 20.0 nCPM)
- TBC1D28: (cell type enhanced, 31.5 nCPM)
- KCNRG (potassium channel regulator): (cell type enhanced, 29.0 nCPM)
- EFCAB8: (cell type enhanced, 18.2 nCPM)
- DYNLT1: (cell type enhanced, 657.0 nCPM)
- C2orf69 (chromosome 2 open reading frame 69): (cell type enhanced, 139.7 nCPM)
- EIF5AL1 (eukaryotic translation initiation factor 5A like 1): (cell type enhanced, 62.2 nCPM)
- OR8G3: (cell type enhanced, 1.3 nCPM)
- LRRC27: (group enriched, 454.7 nCPM)
- CCDC63: (group enriched, 227.1 nCPM)
- IPO5: (cell type enhanced, 586.0 nCPM)
- TDRD6: (group enriched, 206.4 nCPM)
- FH: (cell type enhanced, 207.8 nCPM)
- POLR1B: (cell type enhanced, 131.5 nCPM)
- JMJD4: (cell type enhanced, 91.0 nCPM)
- IL17RD: (cell type enhanced, 31.7 nCPM)
- NELL1: (cell type enhanced, 161.8 nCPM)
- CENPW: (cell type enhanced, 499.4 nCPM)
- SLCO6A1: (group enriched, 379.1 nCPM)
- ANKRD62 (ankyrin repeat domain 62): (cell type enhanced, 30.2 nCPM)
- GOLGA6A: (group enriched, 20.7 nCPM)
- MCRIP2: (cell type enhanced, 261.9 nCPM)
- TMDD1 (transmembrane and death domain 1): (cell type enhanced, 19.1 nCPM)
- OBSL1: (group enriched, 1806.2 nCPM)
- CENPT: (cell type enhanced, 97.3 nCPM)
- MARCHF10: (cell type enhanced, 357.1 nCPM)
- DUSP13B: (cell type enhanced, 265.8 nCPM)
- OR4M1: (group enriched, 8.2 nCPM)
- CCDC184: (cell type enhanced, 37.6 nCPM)
- TEKTL1: (group enriched, 158.8 nCPM)
- C8orf90: (group enriched, 223.5 nCPM)
- EXOSC3: (cell type enhanced, 27.7 nCPM)
- HMHB1: (cell type enriched, 4.1 nCPM)
- SLC44A5 (solute carrier family 44 member 5): (cell type enhanced, 173.3 nCPM)
- CEBPZ: (cell type enhanced, 501.9 nCPM)
- CXorf49C: (group enriched, 4.6 nCPM)
- MTIF3: (cell type enhanced, 603.9 nCPM)
- FKBP4: (cell type enhanced, 283.0 nCPM)
- PPP1CC: (cell type enhanced, 843.3 nCPM)
- SMIM9 (small integral membrane protein 9): (group enriched, 25.3 nCPM)
- KRTCAP2: (cell type enhanced, 125.4 nCPM)
- IL13RA2: (cell type enhanced, 184.4 nCPM)
- PIAS4: (cell type enhanced, 147.2 nCPM)
- SPATA21: (cell type enhanced, 57.4 nCPM)
- PRC1 (protein regulator of cytokinesis 1): (cell type enhanced, 55.7 nCPM)
- SNAPC5: (cell type enhanced, 142.9 nCPM)
- CCDC33: (cell type enhanced, 11.5 nCPM)
- EPHA6: (group enriched, 392.9 nCPM)
- GON7: (cell type enhanced, 40.0 nCPM)
- ZMYND10: (cell type enhanced, 1156.1 nCPM)
- NUDT6: (cell type enhanced, 62.2 nCPM)
- CATSPERH: (group enriched, 125.1 nCPM)
- ZNF165: (cell type enhanced, 149.3 nCPM)
- EFHB: (cell type enhanced, 96.5 nCPM)
- RPP38: (cell type enhanced, 416.3 nCPM)
- TMX4: (cell type enhanced, 446.2 nCPM)
- C17orf75: (cell type enhanced, 63.3 nCPM)
- PINK1: (cell type enhanced, 179.0 nCPM)
- ENSG00000239395: (cell type enhanced, 2.8 nCPM)
- TPX2: (cell type enhanced, 66.4 nCPM)
- SH2D4B: (cell type enhanced, 12.0 nCPM)
- GOLGA8S: (cell type enhanced, 3.9 nCPM)
- KARS1: (cell type enhanced, 281.3 nCPM)
- SYNJ2BP-COX16: (cell type enhanced, 2.6 nCPM)
- GKAP1: (group enriched, 1878.8 nCPM)
- TRIM37: (cell type enhanced, 193.3 nCPM)
- OR4M2-OT1: (cell type enhanced, 2.7 nCPM)
- C1orf202: (group enriched, 108.4 nCPM)
- DYRK3 (dual specificity tyrosine phosphorylation regulated kinase 3): (cell type enhanced, 364.5 nCPM)
- EIF5A2 (eukaryotic translation initiation factor 5A2): (cell type enhanced, 187.0 nCPM)
- YBEY: (group enriched, 725.1 nCPM)
- ASRGL1: (cell type enhanced, 1172.3 nCPM)
- ZNF587B: (cell type enhanced, 1.5 nCPM)
- POTEC: (cell type enhanced, 15.2 nCPM)
- EGLN2: (cell type enhanced, 2.1 nCPM)
- SLC9B1: (cell type enhanced, 507.4 nCPM)
- ETDB: (group enriched, 15.1 nCPM)
- TMEM116: (cell type enhanced, 145.2 nCPM)
- FANCF (FA complementation group F): (cell type enhanced, 113.2 nCPM)
- ODAD1: (cell type enhanced, 31.2 nCPM)
- ANTKMT (adenine nucleotide translocase lysine methyltransferase): (cell type enhanced, 423.5 nCPM)
- CARD18: (cell type enhanced, 66.5 nCPM)
- ZSWIM2: (group enriched, 76.2 nCPM)
- HENMT1 (HEN methyltransferase 1): (cell type enhanced, 181.4 nCPM)
- SYCE3: (cell type enhanced, 877.3 nCPM)
- OXSM: (group enriched, 139.6 nCPM)
- HDGFL2: (cell type enhanced, 85.9 nCPM)
- TCF15: (cell type enhanced, 4.3 nCPM)
- MCM4: (cell type enhanced, 147.1 nCPM)
- MOV10L1 (Mov10 like RNA helicase 1): (cell type enhanced, 66.0 nCPM)
- RANBP3: (cell type enhanced, 146.1 nCPM)
- CCDC127: (cell type enhanced, 54.9 nCPM)
- PPIL6: (group enriched, 423.8 nCPM)
- ZNF551: (group enriched, 6.5 nCPM)
- ZKSCAN7: (cell type enhanced, 9.5 nCPM)
- STMN1: (cell type enhanced, 943.7 nCPM)
- TMBIM4 (transmembrane BAX inhibitor motif containing 4): (cell type enhanced, 806.4 nCPM)
- ERICH6: (group enriched, 142.0 nCPM)
- IAH1 (isoamyl acetate hydrolyzing esterase 1 (putative)): (cell type enhanced, 542.3 nCPM)
- LDHAL6B: (group enriched, 197.2 nCPM)
- TEX13A: (cell type enhanced, 50.8 nCPM)
- ZNF541: (cell type enhanced, 45.0 nCPM)
- SPMAP1: (group enriched, 168.9 nCPM)
- GEMIN6: (cell type enhanced, 286.9 nCPM)
- LRRC52: (cell type enhanced, 96.0 nCPM)
- RXYLT1: (cell type enhanced, 190.8 nCPM)
- GTSF1: (group enriched, 1287.0 nCPM)
- MYCBPAP: (cell type enhanced, 233.1 nCPM)
- SPDL1: (cell type enhanced, 108.3 nCPM)
- SLC2A5: (cell type enhanced, 158.2 nCPM)
- TMEM220: (cell type enhanced, 192.1 nCPM)
- ZNF574: (cell type enhanced, 49.6 nCPM)
- CDRT15L2: (group enriched, 85.9 nCPM)
- SPAG5: (group enriched, 164.0 nCPM)
- EXOSC8: (cell type enhanced, 265.1 nCPM)
- CALM3 (calmodulin 3): (cell type enhanced, 2115.5 nCPM)
- GPN1: (cell type enhanced, 95.3 nCPM)
- UAP1: (cell type enhanced, 314.1 nCPM)
- ELP5: (group enriched, 284.8 nCPM)
- IL4I1: (cell type enhanced, 124.3 nCPM)
- HOXD8: (cell type enhanced, 166.0 nCPM)
- CFAP100: (cell type enhanced, 102.0 nCPM)
- GLIPR1L2: (group enriched, 612.6 nCPM)
- SUV39H2: (group enriched, 284.2 nCPM)
- ZNF184: (cell type enhanced, 39.5 nCPM)
- ANKRD30B (ankyrin repeat domain 30B): (cell type enhanced, 30.3 nCPM)
- HVCN1: (cell type enhanced, 217.4 nCPM)
- SAXO1: (group enriched, 238.4 nCPM)
- SKIC8 (SKI8 subunit of superkiller complex): (cell type enhanced, 224.5 nCPM)
- CFAP298: (cell type enhanced, 308.8 nCPM)
- TMEM95: (group enriched, 4.0 nCPM)
- RFX4: (cell type enhanced, 152.5 nCPM)
- DRC7: (group enriched, 179.0 nCPM)
- IFI27L1: (cell type enhanced, 210.2 nCPM)
- TIGD4: (cell type enhanced, 115.5 nCPM)
- TOR2A: (cell type enhanced, 82.9 nCPM)
- AMDHD2: (cell type enhanced, 129.2 nCPM)
- LRRC46: (cell type enhanced, 305.5 nCPM)
- RNF181: (cell type enhanced, 376.2 nCPM)
- TPGS2: (cell type enhanced, 539.5 nCPM)
- BNIP1: (cell type enhanced, 50.9 nCPM)
- SPMIP1: (cell type enhanced, 99.7 nCPM)
- ATP8B3: (cell type enhanced, 31.9 nCPM)
- DYNC2I2 (dynein 2 intermediate chain 2): (cell type enhanced, 156.4 nCPM)
- COL6A5: (group enriched, 4.9 nCPM)
- SLC35G3: (group enriched, 23.8 nCPM)
- C7orf78: (cell type enhanced, 78.5 nCPM)
- ARTN: (cell type enhanced, 11.4 nCPM)
- NOC4L: (cell type enhanced, 54.5 nCPM)
- SCN10A: (cell type enhanced, 2.3 nCPM)
- PARS2: (cell type enhanced, 13.1 nCPM)
- BAG5: (cell type enhanced, 638.5 nCPM)
- RWDD2A: (cell type enhanced, 128.8 nCPM)
- NPIPB15: (group enriched, 155.6 nCPM)
- CATSPER4: (group enriched, 66.0 nCPM)
- CLBA1: (cell type enhanced, 47.9 nCPM)
- KRTAP5-7: (cell type enhanced, 1.6 nCPM)
- VASH2: (group enriched, 66.0 nCPM)
- CCDC158 (coiled-coil domain containing 158): (cell type enhanced, 170.1 nCPM)
- ALG8: (cell type enhanced, 124.7 nCPM)
- NECAB2: (cell type enhanced, 11.8 nCPM)
- CLDN34: (group enriched, 10.1 nCPM)
- DNAAF19: (cell type enhanced, 2.3 nCPM)
- NUB1: (cell type enhanced, 393.2 nCPM)
- TPTE2: (cell type enhanced, 113.2 nCPM)
- C22orf15: (cell type enhanced, 16.0 nCPM)
- LYRM1: (cell type enhanced, 198.8 nCPM)
- TTLL9: (cell type enhanced, 74.5 nCPM)
- TMEM243: (cell type enhanced, 206.9 nCPM)
- FAM194C: (cell type enhanced, 22.9 nCPM)
- AIMP2: (cell type enhanced, 247.1 nCPM)
- NDUFAF3 (NADH:ubiquinone oxidoreductase complex assembly factor 3): (cell type enhanced, 2131.7 nCPM)
- RPP30: (cell type enhanced, 160.0 nCPM)
- UQCRFS1: (cell type enhanced, 467.0 nCPM)
- EFCAB7: (cell type enhanced, 138.8 nCPM)
- RIMBP3C: (group enriched, 42.8 nCPM)
- CALR3: (cell type enhanced, 15.5 nCPM)
- TCFL5 (transcription factor like 5): (cell type enhanced, 82.6 nCPM)
- H2AC1: (group enriched, 303.1 nCPM)
- HTR5A: (cell type enhanced, 8.7 nCPM)
- BOLL: (group enriched, 508.0 nCPM)
- CRAT: (cell type enhanced, 299.2 nCPM)
- DNAJB13 (DnaJ heat shock protein family (Hsp40) member B13): (cell type enhanced, 91.4 nCPM)
- C1QTNF9: (cell type enhanced, 1.4 nCPM)
- ERICH3: (cell type enhanced, 252.8 nCPM)
- HNRNPLL: (cell type enhanced, 222.9 nCPM)
- RCN2 (reticulocalbin 2): (cell type enhanced, 428.2 nCPM)
- SPACA3: (group enriched, 614.4 nCPM)
- YBX2: (cell type enhanced, 119.9 nCPM)
- BAG6: (cell type enhanced, 250.0 nCPM)
- NLRP11 (NLR family pyrin domain containing 11): (cell type enhanced, 17.7 nCPM)
- RBM27-POU4F3: (cell type enhanced, 20.9 nCPM)
- POTED: (cell type enhanced, 1.5 nCPM)
- DNAAF1: (cell type enhanced, 187.4 nCPM)
- CKAP2L: (cell type enhanced, 24.5 nCPM)
- FKBP6: (group enriched, 125.3 nCPM)
- ZNF597: (cell type enhanced, 12.4 nCPM)
- HEMK1: (group enriched, 66.7 nCPM)
- C3orf38: (group enriched, 289.1 nCPM)
- CCDC126: (group enriched, 254.4 nCPM)
- ADAM29: (group enriched, 273.1 nCPM)
- CDCA2 (cell division cycle associated 2): (cell type enhanced, 108.7 nCPM)
- ZNF676: (cell type enhanced, 29.5 nCPM)
- LRIT1: (group enriched, 44.3 nCPM)
- ZNF763: (cell type enhanced, 8.3 nCPM)
- C4orf46: (cell type enhanced, 59.7 nCPM)
- CFAP126: (group enriched, 161.5 nCPM)
- C16orf96: (cell type enhanced, 29.5 nCPM)
- EPHA8: (cell type enhanced, 4.3 nCPM)
- CD200R1L: (cell type enhanced, 29.3 nCPM)
- NME8: (group enriched, 74.6 nCPM)
- CIMIP2C: (cell type enhanced, 103.8 nCPM)
- C1orf167: (cell type enhanced, 39.2 nCPM)
- ADGB: (cell type enhanced, 356.5 nCPM)
- DESI1 (desumoylating isopeptidase 1): (cell type enhanced, 444.3 nCPM)
- TAF9: (cell type enhanced, 3.1 nCPM)
- CRBN: (cell type enhanced, 340.3 nCPM)
- PSMC3IP: (cell type enhanced, 70.1 nCPM)
- KRTAP5-9: (cell type enhanced, 3.2 nCPM)
- KATNAL2: (cell type enhanced, 163.7 nCPM)
- KPNA2 (karyopherin subunit alpha 2): (cell type enhanced, 1344.4 nCPM)
- LZTFL1: (cell type enhanced, 355.8 nCPM)
- ZNF569: (cell type enhanced, 112.1 nCPM)
- CCNA1: (cell type enriched, 554.8 nCPM)
- RPF2: (cell type enhanced, 192.9 nCPM)
- STON1-GTF2A1L: (cell type enhanced, 20.1 nCPM)
- SLC49A3: (cell type enhanced, 52.9 nCPM)
- CDCA5: (cell type enhanced, 103.7 nCPM)
- LLPH: (cell type enhanced, 181.8 nCPM)
- TMEM126A: (cell type enhanced, 296.8 nCPM)
- GLE1: (cell type enhanced, 103.7 nCPM)
- ADAD2: (cell type enhanced, 172.3 nCPM)
- EXD1 (exonuclease 3'-5' domain containing 1): (group enriched, 58.0 nCPM)
- RDH8: (cell type enhanced, 43.1 nCPM)
- DYNLT3: (cell type enhanced, 253.1 nCPM)
- SLC5A2: (cell type enhanced, 98.3 nCPM)
- AKAP3: (group enriched, 271.7 nCPM)
- GCM2 (GCM transcription factor 2): (cell type enhanced, 2.7 nCPM)
- PSMC4: (cell type enhanced, 236.5 nCPM)
- MTPAP: (cell type enhanced, 108.3 nCPM)
- KATNA1: (cell type enhanced, 275.1 nCPM)
- ING1: (cell type enhanced, 111.8 nCPM)
- CHURC1: (cell type enhanced, 160.6 nCPM)
- NDUFC2: (cell type enhanced, 549.2 nCPM)
- CCDC74A (coiled-coil domain containing 74A): (cell type enhanced, 396.8 nCPM)
- CLDN12: (cell type enhanced, 53.6 nCPM)
- CUTC: (cell type enhanced, 185.8 nCPM)
- RBAK-RBAKDN: (group enriched, 37.9 nCPM)
- RAG2: (cell type enhanced, 4.9 nCPM)
- USP1: (cell type enhanced, 352.0 nCPM)
- NLRP2: (cell type enhanced, 12.2 nCPM)
- HSPA12B: (cell type enhanced, 10.8 nCPM)
- WIPI2: (cell type enhanced, 285.6 nCPM)
- DRC2: (cell type enhanced, 291.5 nCPM)
- DNAAF8 (dynein axonemal assembly factor 8): (cell type enhanced, 241.7 nCPM)
- PRSS54: (group enriched, 247.1 nCPM)
- TKTL2: (cell type enriched, 400.9 nCPM)
- MRM3: (cell type enhanced, 127.8 nCPM)
- APOBEC4: (cell type enhanced, 88.8 nCPM)
- RIC8A: (cell type enhanced, 96.7 nCPM)
- PPP6R1: (cell type enhanced, 87.6 nCPM)
- SDHAF3: (cell type enhanced, 151.7 nCPM)
- NOL12: (cell type enhanced, 35.7 nCPM)
- GSPT2 (G1 to S phase transition 2): (cell type enhanced, 64.8 nCPM)
- AMN1: (cell type enhanced, 571.9 nCPM)
- PPP1R35 (protein phosphatase 1 regulatory subunit 35): (cell type enhanced, 120.1 nCPM)
- C10orf88: (cell type enhanced, 162.1 nCPM)
- SNAP29: (cell type enhanced, 489.1 nCPM)
- OR14A2: (cell type enhanced, 29.8 nCPM)
- ISCA1: (cell type enhanced, 321.5 nCPM)
- SLC35G1: (cell type enhanced, 40.7 nCPM)
- PRRC2A: (cell type enhanced, 53.9 nCPM)
- ZNF879: (cell type enhanced, 13.0 nCPM)
- ERICH6B: (cell type enhanced, 52.2 nCPM)
- ZNF214: (cell type enhanced, 27.6 nCPM)
- STARD6: (group enriched, 283.2 nCPM)
- OIP5: (cell type enhanced, 132.7 nCPM)
- DNAAF11: (cell type enhanced, 361.0 nCPM)
- SNU13: (cell type enhanced, 1304.1 nCPM)
- GOLGA6L24: (group enriched, 4.4 nCPM)
- CCT7: (cell type enhanced, 740.1 nCPM)
- GIT1: (cell type enhanced, 99.3 nCPM)
- SMIM2 (small integral membrane protein 2): (group enriched, 46.9 nCPM)
- ZDHHC23: (cell type enhanced, 40.9 nCPM)
- MPI: (cell type enhanced, 60.3 nCPM)
- DHFR2: (cell type enhanced, 41.1 nCPM)
- SIVA1: (cell type enhanced, 451.0 nCPM)
- EXO1: (cell type enhanced, 14.5 nCPM)
- RFPL3: (group enriched, 8.1 nCPM)
- CFAP107: (cell type enhanced, 278.7 nCPM)
- DESI2 (desumoylating isopeptidase 2): (cell type enhanced, 294.5 nCPM)
- FMC1: (cell type enriched, 559.1 nCPM)
- TESMIN (testis expressed metallothionein like protein): (cell type enhanced, 247.0 nCPM)
- ADO: (group enriched, 248.5 nCPM)
- FCRL5: (cell type enhanced, 38.1 nCPM)
- MRPS22: (cell type enhanced, 235.7 nCPM)
- RAD51C: (cell type enhanced, 149.5 nCPM)
- EXD2: (cell type enhanced, 79.7 nCPM)
- ENSG00000271254: (cell type enhanced, 113.4 nCPM)
- LYPD5: (cell type enhanced, 52.0 nCPM)
- GLT6D1: (cell type enhanced, 6.9 nCPM)
- LCE5A: (cell type enhanced, 1.0 nCPM)
- CDC20: (cell type enhanced, 259.0 nCPM)
- GOLGA6B: (group enriched, 7.0 nCPM)
- GYG1: (cell type enhanced, 609.9 nCPM)
- IQUB: (cell type enhanced, 393.6 nCPM)
- TENT5D: (cell type enhanced, 30.0 nCPM)
- GOLGA6L6: (cell type enhanced, 1.1 nCPM)
- CFAP20DC: (cell type enhanced, 131.1 nCPM)
- RPL39L: (cell type enhanced, 1481.7 nCPM)
- NTMT2: (cell type enhanced, 1.1 nCPM)
- DDX19B: (cell type enhanced, 12.2 nCPM)
- DLGAP5: (cell type enhanced, 71.9 nCPM)
- HEY2 (hes related family bHLH transcription factor with YRPW motif 2): (cell type enhanced, 53.8 nCPM)
- NDUFA3: (cell type enhanced, 618.9 nCPM)
- SPATS1: (group enriched, 22.5 nCPM)
- CHST13: (group enriched, 290.9 nCPM)
- RFC4 (replication factor C subunit 4): (cell type enhanced, 61.6 nCPM)
- PRSS55: (group enriched, 101.5 nCPM)
- CETN3: (group enriched, 969.4 nCPM)
- EIF2B4: (cell type enhanced, 126.2 nCPM)
- FAM8A1: (cell type enhanced, 267.0 nCPM)
- CDC25A: (cell type enhanced, 14.5 nCPM)
- CBX2: (cell type enhanced, 10.0 nCPM)
- CCDC138: (cell type enhanced, 211.8 nCPM)
- CALHM5: (cell type enhanced, 4.9 nCPM)
- CFAP90: (group enriched, 470.8 nCPM)
- ZNF722 (zinc finger protein 722): (cell type enhanced, 10.3 nCPM)
- CFAP58: (cell type enhanced, 107.6 nCPM)
- LYZL6: (group enriched, 182.7 nCPM)
- NEUROG2: (cell type enhanced, 2.9 nCPM)
- COMMD8: (cell type enhanced, 247.2 nCPM)
- MMP28: (cell type enhanced, 17.5 nCPM)
- RGPD4: (cell type enhanced, 17.1 nCPM)
- TRIM28: (cell type enhanced, 300.4 nCPM)
- SMN1 (survival of motor neuron 1, telomeric): (cell type enhanced, 15.1 nCPM)
- TSNAXIP1: (cell type enhanced, 123.8 nCPM)
- OR2C3: (cell type enhanced, 8.5 nCPM)
- CATSPERE: (cell type enhanced, 120.6 nCPM)
- TPD52L3: (group enriched, 856.0 nCPM)
- TUBE1: (cell type enhanced, 216.5 nCPM)
- TOP1MT: (cell type enhanced, 60.0 nCPM)
- RIIAD1: (cell type enhanced, 108.2 nCPM)
- TMC7: (cell type enhanced, 128.0 nCPM)
- CFAP96: (group enriched, 261.3 nCPM)
- ENSG00000260861: (cell type enhanced, 1.4 nCPM)
- SPATA46 (spermatogenesis associated 46): (group enriched, 375.5 nCPM)
- OR4N2: (group enriched, 64.2 nCPM)
- IL5RA: (cell type enhanced, 37.7 nCPM)
- GMCL2: (cell type enriched, 184.2 nCPM)
- DYDC2: (cell type enhanced, 81.9 nCPM)
- RFESD: (cell type enhanced, 52.0 nCPM)
- SYCE1: (cell type enhanced, 262.2 nCPM)
- C2orf92: (cell type enhanced, 171.5 nCPM)
- CMTM1: (cell type enhanced, 78.4 nCPM)
- PPEF1: (cell type enhanced, 42.1 nCPM)
- SMPD2: (cell type enhanced, 208.5 nCPM)
- PTH2: (cell type enhanced, 3.5 nCPM)
- MRPS9: (cell type enhanced, 218.9 nCPM)
- DNAJC28: (cell type enhanced, 3.2 nCPM)
- ATRAID: (cell type enhanced, 463.5 nCPM)
- TXNDC9: (cell type enhanced, 149.1 nCPM)
- PIERCE1: (group enriched, 533.3 nCPM)
- RGS22: (cell type enhanced, 331.8 nCPM)
- MGAM2: (cell type enhanced, 3.9 nCPM)
- HOATZ: (group enriched, 310.9 nCPM)
- STK11: (cell type enhanced, 229.5 nCPM)
- CFAP36: (group enriched, 1182.0 nCPM)
- H2AJ: (cell type enhanced, 4295.4 nCPM)
- LYL1 (LYL1 basic helix-loop-helix family member): (cell type enhanced, 298.6 nCPM)
- CNGA4: (cell type enhanced, 22.1 nCPM)
- SNAP47: (cell type enhanced, 81.6 nCPM)
- THG1L: (cell type enhanced, 91.5 nCPM)
- VPS28: (cell type enhanced, 296.5 nCPM)
- HOXA7: (cell type enhanced, 63.3 nCPM)
- FAM221B (family with sequence similarity 221 member B): (group enriched, 83.1 nCPM)
- GOLGA6L10: (group enriched, 59.2 nCPM)
- DDX4: (cell type enhanced, 676.5 nCPM)
- C22orf42: (group enriched, 41.7 nCPM)
- KLB: (cell type enhanced, 73.8 nCPM)
- MRGBP: (group enriched, 194.8 nCPM)
- F10: (cell type enhanced, 57.1 nCPM)
- GPC2 (glypican 2): (cell type enhanced, 13.5 nCPM)
- WRAP73: (cell type enhanced, 45.3 nCPM)
- KLHDC9: (group enriched, 473.0 nCPM)
- MEI4: (cell type enhanced, 108.4 nCPM)
- KRTAP21-2: (group enriched, 8.4 nCPM)
- CCDC116: (group enriched, 116.7 nCPM)
- NEK2: (cell type enriched, 413.5 nCPM)
- OXLD1: (cell type enhanced, 191.4 nCPM)
- MORC1: (cell type enhanced, 62.7 nCPM)
- DGAT2: (cell type enhanced, 134.4 nCPM)
- TMEM170A: (group enriched, 18.5 nCPM)
- FBXO25: (cell type enhanced, 1195.1 nCPM)
- CXorf66: (group enriched, 95.5 nCPM)
- ACTRT3: (group enriched, 533.9 nCPM)
- PFN4: (group enriched, 1354.4 nCPM)
- GMNN: (cell type enhanced, 247.0 nCPM)
- COX7A2: (cell type enhanced, 7450.6 nCPM)
- PCDHA10 (protocadherin alpha 10): (group enriched, 2.9 nCPM)
- PSMB7: (cell type enhanced, 720.1 nCPM)
- CRYGC: (cell type enhanced, 3.6 nCPM)
- HSFX3: (group enriched, 112.5 nCPM)
- SLC15A5: (cell type enhanced, 6.1 nCPM)
- RIBC1: (cell type enhanced, 104.8 nCPM)
- SLC35G2: (cell type enhanced, 89.5 nCPM)
- FAM229A: (cell type enhanced, 1138.7 nCPM)
- FBXO10: (cell type enhanced, 9.8 nCPM)
- SETD3: (cell type enhanced, 311.2 nCPM)
- TSGA10: (cell type enhanced, 532.7 nCPM)
- LACTB2: (cell type enhanced, 666.3 nCPM)
- CCIN: (cell type enhanced, 230.1 nCPM)
- DDX39A: (cell type enhanced, 529.6 nCPM)
- GMPS: (cell type enhanced, 467.6 nCPM)
- ZFAND4: (cell type enhanced, 265.8 nCPM)
- IFT122: (cell type enhanced, 164.0 nCPM)
- TADA3: (cell type enhanced, 163.1 nCPM)
- ARL9: (cell type enhanced, 97.7 nCPM)
- MPC1L (mitochondrial pyruvate carrier 1 like): (cell type enhanced, 108.7 nCPM)
- ART5: (cell type enriched, 118.1 nCPM)
- SUMO2: (cell type enhanced, 279.4 nCPM)
- C19orf47: (cell type enhanced, 37.0 nCPM)
- ACTL6A (actin like 6A): (cell type enhanced, 326.6 nCPM)
- FAM47A: (group enriched, 8.5 nCPM)
- COX8C: (cell type enhanced, 192.1 nCPM)
- EBLN1: (group enriched, 23.8 nCPM)
- FAM204A: (cell type enhanced, 344.6 nCPM)
- CYB5R2: (cell type enhanced, 297.7 nCPM)
- PODXL2: (cell type enhanced, 68.3 nCPM)
- FAM228A: (cell type enhanced, 249.2 nCPM)
- FCRL3: (cell type enhanced, 4.8 nCPM)
- NEFM: (cell type enhanced, 121.9 nCPM)
- IFT20: (cell type enhanced, 245.1 nCPM)
- CDKL4: (cell type enhanced, 26.8 nCPM)
- JRKL (JRK like): (cell type enhanced, 70.6 nCPM)
- CCNE2: (cell type enhanced, 42.8 nCPM)
- GLT8D1: (cell type enhanced, 228.5 nCPM)
- CAPN11: (cell type enhanced, 117.4 nCPM)
- ATP6V1F: (cell type enhanced, 932.5 nCPM)
- SUN3: (group enriched, 321.6 nCPM)
- ZSCAN2: (cell type enhanced, 25.4 nCPM)
- OR2F1: (group enriched, 2.0 nCPM)
- C22orf23: (group enriched, 615.2 nCPM)
- IGLL1: (cell type enhanced, 57.6 nCPM)
- PSMD6: (cell type enhanced, 636.3 nCPM)
- PRKAA1: (cell type enhanced, 263.0 nCPM)
- WDR87: (group enriched, 147.1 nCPM)
- ZNF511 (zinc finger protein 511): (cell type enhanced, 27.3 nCPM)
- LENG1: (cell type enhanced, 92.9 nCPM)
- DRC9: (cell type enhanced, 255.2 nCPM)
- KASH5 (KASH domain containing 5): (cell type enhanced, 80.4 nCPM)
- AFG1L: (cell type enhanced, 500.6 nCPM)
- PCDHB2: (cell type enhanced, 30.5 nCPM)
- KCNU1: (group enriched, 65.2 nCPM)
- INTS11: (cell type enhanced, 196.0 nCPM)
- PLA2G2C: (cell type enhanced, 23.2 nCPM)
- DCST2: (cell type enhanced, 46.7 nCPM)
- DCP1B: (cell type enhanced, 34.8 nCPM)
- COX6B2: (cell type enhanced, 65.2 nCPM)
- SPATA31C2: (cell type enhanced, 15.8 nCPM)
- CORT: (cell type enhanced, 5.1 nCPM)
- CILP2 (cartilage intermediate layer protein 2): (group enriched, 51.8 nCPM)
- ACTL7B: (group enriched, 668.9 nCPM)
- TOE1: (cell type enhanced, 78.2 nCPM)
- ADAM30: (group enriched, 148.1 nCPM)
- SPACDR: (group enriched, 436.5 nCPM)
- CKLF: (cell type enhanced, 361.3 nCPM)
- DTD2: (cell type enhanced, 7.4 nCPM)
- ANKRD42: (cell type enhanced, 159.0 nCPM)
- GNPNAT1 (glucosamine-phosphate N-acetyltransferase 1): (cell type enhanced, 128.5 nCPM)
- LRRC71: (cell type enhanced, 187.1 nCPM)
- ENSG00000274944: (cell type enhanced, 7.9 nCPM)
- RFX8: (cell type enhanced, 16.2 nCPM)
- FHAD1: (cell type enhanced, 155.8 nCPM)
- CATSPERD: (cell type enhanced, 52.8 nCPM)
- ZNF416: (cell type enhanced, 8.6 nCPM)
- AKAIN1: (cell type enhanced, 2.8 nCPM)
- SAAL1: (cell type enhanced, 60.1 nCPM)
- DIAPH3: (cell type enhanced, 390.1 nCPM)
- MAPK7: (cell type enhanced, 28.9 nCPM)
- GEMIN4 (gem nuclear organelle associated protein 4): (group enriched, 135.6 nCPM)
- PRR22: (group enriched, 165.2 nCPM)
- PKD2L2: (cell type enhanced, 185.0 nCPM)
- BNC1: (cell type enhanced, 52.1 nCPM)
- OCSTAMP: (cell type enhanced, 1.9 nCPM)
- CATIP: (group enriched, 37.1 nCPM)
- TMEM38B: (cell type enhanced, 239.6 nCPM)
- OTOA: (cell type enhanced, 6.7 nCPM)
- DHX30: (cell type enhanced, 229.6 nCPM)
- NDUFB5: (cell type enhanced, 188.7 nCPM)
- NMNAT3: (cell type enhanced, 172.0 nCPM)
- RSPH10B2: (cell type enhanced, 23.2 nCPM)
- TTC12: (cell type enhanced, 218.5 nCPM)
- SDHB: (cell type enhanced, 348.7 nCPM)
- RGCC: (cell type enhanced, 342.1 nCPM)
- SETSIP: (cell type enhanced, 1.9 nCPM)
- CDKN3: (group enriched, 2256.0 nCPM)
- ASF1B: (cell type enhanced, 1.8 nCPM)
- ADGRF3: (cell type enhanced, 29.6 nCPM)
- GALNT15: (cell type enhanced, 75.7 nCPM)
- TMEM89: (group enriched, 268.8 nCPM)
- CSE1L: (cell type enhanced, 199.4 nCPM)
- CFAP57: (cell type enhanced, 75.3 nCPM)
- OPN5: (group enriched, 49.7 nCPM)
- ABRAXAS1: (cell type enhanced, 80.3 nCPM)
- TEX47: (group enriched, 177.0 nCPM)
- ROPN1B: (group enriched, 1856.8 nCPM)
- SPRYD7: (cell type enhanced, 283.1 nCPM)
- C4orf51: (cell type enhanced, 80.1 nCPM)
- PIWIL1: (cell type enhanced, 71.6 nCPM)
- LRRIQ1: (cell type enhanced, 607.5 nCPM)
- SPAG8: (group enriched, 137.8 nCPM)
- REEP4: (cell type enhanced, 116.2 nCPM)
- TEKT2: (cell type enhanced, 278.0 nCPM)
- GML: (cell type enhanced, 16.8 nCPM)
- TRAPPC2L: (cell type enhanced, 470.8 nCPM)
- SPACA7: (group enriched, 553.2 nCPM)
- ENTHD1: (cell type enhanced, 47.5 nCPM)
- TTI2: (cell type enhanced, 77.7 nCPM)
